Organism: Mus musculus
Source: Mouse Genome Informatics, Mammalian Phenotype annotations of single-gene genotypes

Genes whose perturbation gives this phenotype (4):
- Cfap418 (cilia and flagella associated protein 418): Cfap418<em1Jyang>/Cfap418<em1Jyang> PMID:29440555; Cfap418<em2Jyang>/Cfap418<em2Jyang> PMID:29440555; Cfap418<em3Jyang>/Cfap418<em3Jyang> PMID:29440555
- Fam161a (family with sequence similarity 161, member A): Fam161a<Gt(462E7)Cmhd>/Fam161a<Gt(462E7)Cmhd> PMID:24833722
- Lrit3 (leucine-rich repeat, immunoglobulin-like and transmembrane domains 3): Lrit3<tm1Lex>/Lrit3<tm1Lex> PMID:24598786
- Rbp4 (retinol binding protein 4, plasma): Rbp4<tm2Zhel>/Rbp4<tm2Zhel> PMID:26974396

Phenotype: increased a-wave implicit time
increase in the time from the onset of light stimulus to the peak of the a-wave
Identifier: MP:0012147
Synonyms: delayed a-wave implicit time; prolonged a-wave implicit time
Parent terms: is a abnormal a-wave implicit time
